Gene signatures from one study
Organism: Homo sapiens
Source: MSigDB 2026.2.Hs, chemical and genetic perturbations
Publication: Kim H et al., PMID 14499499

Little is known about the detail of hypoxia-responsive gene expression patterns in advanced age, even though aging is thought to be partially associated with a decreased response to hypoxia. In the present study, we identified several hypoxia-inducible genes and investigated the effect of aging on hypoxic gene expression profiles using cDNA microarray analysis of young/old human diploid fibroblasts. Of 7458 genes in the microarray, we found that genes involved in angiogenesis, defense against oxidative stress, and transcription regulation are severely impaired in senescent cell, which is consistent with the fact that aged cells have attenuated responses to various stimuli.

KIM_HYPOXIA
Genes up-regulated in normal fibroblasts under hypoxia conditions. Source: Table 3.
19 genes: SLC2A1, GYS1, PDLIM4, NKX3-2, ALDOC, JUN, BACH1, ENO2, IGFBP3, BNIP3L, F3, ALDOA, PLIN2, AMPD3, LDHA, VEGFA, ANGPTL4, TPI1, PFKP
